Disease: progressive familial intrahepatic cholestasis 5
Species: Danio rerio
Database: Alliance of Genome Resources disease annotations
Description: A progressive familial intrahepatic cholestasis characterized by autosomal recessive inheritance of intralobular cholestasis with onset in the neonatal period that has material basis in mutation in the NR1H4 gene on chromosome 12q.
Identifier: DOID:0070225
Synonyms: NR1H4 deficiency; NR1H4-RELATED CONDITION; PFIC5
Parent terms: is a autosomal recessive disease; is a progressive familial intrahepatic cholestasis
Evidence codes: IEA electronic annotation

Associated genes (1):
- nr1h4 (nuclear receptor subfamily 1, group H, member 4): implicated via orthology, IEA based on NR1H4 (Hsa)
